Organism: Homo sapiens
Source: Harmonizome dataset CORUM Protein Complexes
Set type: protein complex
Association: protein-protein complex associations from curated complexes
Measurement: association by literature curation

Genes (6):
PFDN1, PFDN2, PFDN4, PFDN5, PFDN6, VBP1

Set: Prefoldin complex
A multisubunit chaperone that is capable of delivering unfolded proteins to cytosolic chaperonin, which it acts as a cofactor for. In humans, the complex is a heterohexamer of two PFD-alpha and four PFD-beta type subunits. In Saccharomyces cerevisiae, it also acts in the nucleus to regulate the rate of elongation by RNA polymerase II via a direct effect on histone dynamics. (Gene Ontology, GO_0016272)
Link: http://mips.helmholtz-muenchen.de/genre/proj/corum/complexdetails.html?id=112
